Organism: Schizosaccharomyces pombe
Source: PomBase single-locus phenotype annotations

Genes whose perturbation gives this phenotype (1):
- hnt3 (aprataxin-like protein): hnt3-S142A (amino_acid_mutation, Not assayed or wild type, Enzyme assay data) PMID:21984210; hnt3-F65A (amino_acid_mutation, Not assayed or wild type, Enzyme assay data) PMID:21984210; hnt3-K161E (amino_acid_mutation, Not assayed or wild type, Enzyme assay data) PMID:21984210; 4 more

Phenotype: decreased DNA 5'-adenosine monophosphate hydrolase activity
A molecular function phenotype in which the observed rate of DNA 5'-adenosine monophosphate hydrolase activity is decreased.
Identifier: FYPO:0002493
Synonyms: reduced DNA 5'-adenosine monophosphate hydrolase activity
Parent terms: is a decreased catalytic activity; is a abnormal DNA 5'-adenosine monophosphate hydrolase activity
